Organism: Homo sapiens
Source: ChEA3 tissue library, innate immunity
Content: genes co-expressed with the factor in samples of this tissue

Co-expressed genes (299):
AC009065.1, MBD6, SAMD10, KMT2D, RP11-802O23.4, FBRSL1, ATXN2L, MPO, RP11-274B21.2, AC021876.4, NBEAL1, TRIB1, RNF44, ELANE, AL589743.1, RP11-384K6.6, CDH24, ZBTB7A, CICP16, AL365181.1, CNOT3, ADGB, BRD4, MS4A3, ADGRG3,
RP11-259G18.2, HNRNPA1P68, RP11-1259L22.2, ERF, SUMO2P14, SPDYE5, PTX4, MYC, POM121, NTNG2, SETD1A, MTATP6P1, RP1-85D24.3, KMT2B, SF3A2, MCTP2, CTD-2369P2.12, PRTN3, SNAPC4, DUXAP9, SF3B4, KNOP1P4, RP11-96J15.1, U2AF2, GP6,
NEIL3, SMIM43, OR7E94P, MPZ, GTF2IP12, UBALD1, PMS2P3, RP11-392E22.9, RPL28, MAZ, MAP2K7, ANO7, NUCB2, POM121C, SRCAP, SNRPA, PVRIG2P, DBF4B, OLIG2, PHF12, PPAN-P2RY11, AC004057.1, KRTAP4-16, FOXP4, S1PR3,
DAZAP1, GS1-184P14.2, MT-ND1, FGFRL1, LLNLR-304A6.2, CEBPE, MTCO1P28, RP11-354B3.1, NFIC, FBXL13, RAD23A, PMS2P10, SRP72, RP11-206L10.2, HCFC1, ALG1L13P, WASH7P, DEFA1, PRRT4, NPIPB5, SPDYE22P, CCDC163, PRG2, MEF2D, RP11-291L22.9,
RP11-872D17.8, MT-CO2, GATA2, SUMO2P17, RP11-759F5.1, AC141586.5, SRM, RPL37, WDR90, RPS17, SEMA3F, POLR2J3, GARS1, DDX39B, QTGAL, USP36, FBRS, TERT, RDH13, MROH6, PRR12, DDX11, EGR1, PITX1, RPL23A,
RP11-677N16.1, SERTAD4BP, RP3-521E19.3, KLF3P1, AC073135.3, PRRC2A, LA16C-431H6.6, TRIB3, FOSL1P1, GTF2IP20, OGFOD1P1, FAM157A, SPDYE16, PDP2, EPX, MT-ND2, HNRNPA1P76, CEBPZOS, U2SURP, PTPN7, ANKRD18DP, BANF1, RWDD4P2, PPRC1, RP11-466H18.1,
FBXO46, SYF2P2, RP11-792A8.1, SETD1B, FAM193A, CTA-246H3.11, FRG2FP, PRR14, RPS26P11, SAMD4B, RP11-214J9.1, SLC25A10, OLIG1, GTF2IP13, UBAP2, MTCO3P19, TMC8, CPSF7, RP11-59H1.1, AGAP6, RBMS2P1, MPV17L, BAHCC1, ORM2, RP11-382A18.3,
CEL, RP11-1007J8.1, ANKRD18A, CHAC1, OR7E38P, SOHLH2, SLC35F2, CIC, MTND4P32, MGRN1, LOXHD1, MBD1, RP11-395L14.13, TAF10, LRP5L, CEP85, HIVEP3, RP11-259G18.3, TAF4B, MCM8, SLC43A1, CHERP, RPL27, RPL23AP50, KCTD13,
PAM16, RP3-405J10.2, ABC13-47488600E17.1, RPS26P6, MTND2P28, ARG1, RPL27A, DOT1L, PA2G4, SRRT, ADM5, SPDYE6, LENG8, REXO1, PROSER3, NOP14, P2RY2, RPL37A, RUMY3, EP400, GIGYF1, USP14, RP11-359P18.7, NPIPB11, LY6G5B,
ARID1A, GTSF1, RNF24, KRI1, GATAD2A, RP11-267N12.2, MED12, MRPL3, SF1, XRCC3, AC006116.20, ARMH1, CKS1BP3, ZNF384, PRSS57, TCERG1, CRTC2, SPDYE3, AZU1, KCNV2, IGF2BP1, BICRA, LRIF1, OR7E128P, TRERF1,
AC083855.5, SFSWAP, PRAME, RFX1, RNPS1, CTB-63M22.1, JSRP1, SRRM1, WIZ, STAG3L3, SPEN, CDKN2A, SERPINB10, RPL18A, RPS2, WT1, HMGA1, LRRC37A, RAVER1, WDR62, ADGRB1, RBM26, MDC1, CMTM1, UBAP2L,
ERCC1, KDM6B, FBL, RP11-616K22.1, CPSF1, BANF1P1, LRP3, SUPT6H, IGLL1, EIF2S2, IGSF10, TXLNG, CSNK2B, ATXN2, RP5-1073F15.1, FCF1P7, RP11-1134I14.2, SLC7A1, NTSR1, RP11-619A10.1, ORM1, RPS4X, FIZ1, GSK3A

Transcription factor: ISL2 (ISL LIM homeobox 2)
